Disease: spondylometaphyseal dysplasia Algerian type
Species: Rattus norvegicus
Database: Rat Genome Database disease ontology annotations
Description: A spondylometaphyseal dysplasia characterized by a short trunk and severe genu valgum and that has material basis in heterozygous mutation in the COL2A1 gene on chromosome 12q13.
Identifier: DOID:0112296
Synonyms: SMDALG; spondylometaphyseal dysplasia, Schmidt type; spondylometaphyseal dysplasia with severe genu valgum
Parent terms: is a spondylometaphyseal dysplasia
Evidence codes: ISO sequence orthology

Genes annotated directly (1):
- Col2a1 (collagen type II alpha 1 chain): ISO from OMIM; ISO from ClinVar PMID:17078022
